# positive regulation of protein kinase activity (GO:0045860)

Organism: Drosophila melanogaster
Source: FlyEnrichr library GO Biological Process GeneRIF
Set type: genes linked to the term through PubMed papers that mention both

Genes (23):
hh, fz, ftz-f1, aPKC, CkIIalpha, Abl, Debcl, Skp2, smo, egr, cv-2, dap, CycG, E(spl)m8-HLH, ci, zen, kay, dsh, Ets21C, CkIIbeta, bsk, Nf-YB, N
